# Homologous recombination

Organism: Mus musculus
Source: Enrichr library KEGG 2019 Mouse
Set type: genes taking part in a curated pathway
Resource: https://www.kegg.jp/

Genes (41):
- Abraxas1 (BRCA1 A complex subunit)
- Atm (ataxia telangiectasia mutated)
- Rad54l (RAD54 like (S. cerevisiae))
- Babam1 (BRISC and BRCA1 A complex member 1)
- Babam2 (BRISC and BRCA1 A complex member 2)
- Bard1 (BRCA1 associated RING domain 1)
- Brca1 (breast cancer 1, early onset)
- Brca2 (breast cancer 2, early onset)
- Brcc3 (BRCA1/BRCA2-containing complex, subunit 3)
- Brcc3dc (BRCA1/BRCA2-containing complex, subunit 3, domain containing)
- Brip1 (BRCA1 interacting protein C-terminal helicase 1)
- Eme1 (essential meiotic structure-specific endonuclease 1)
- Mre11a (MRE11A homolog A, double strand break repair nuclease)
- Mus81 (MUS81 structure-specific endonuclease subunit)
- Nbn (nibrin)
- Palb2 (partner and localizer of BRCA2)
- Pold1 (polymerase (DNA directed), delta 1, catalytic subunit)
- Pold2 (polymerase (DNA directed), delta 2, regulatory subunit)
- Pold3 (polymerase (DNA-directed), delta 3, accessory subunit)
- Pold4 (polymerase (DNA-directed), delta 4)
- Rpa2 (replication protein A2)
- Rad50 (RAD50 double strand break repair protein)
- Rad51b (RAD51 paralog B)
- Rad51c (RAD51 paralog C)
- Rad51d (RAD51 paralog D)
- Rad52 (RAD52 homolog, DNA repair protein)
- Rad54b (RAD54 homolog B (S. cerevisiae))
- Rbbp8 (retinoblastoma binding protein 8, endonuclease)
- Rpa1 (replication protein A1)
- Rpa3 (replication protein A3)
- Sem1 (SEM1, 26S proteasome complex subunit)
- Ssbp1 (single-stranded DNA binding protein 1)
- Sycp3 (synaptonemal complex protein 3)
- Top3a (topoisomerase (DNA) III alpha)
- Top3b (topoisomerase (DNA) III beta)
- Topbp1 (topoisomerase (DNA) II binding protein 1)
- Uimc1 (ubiquitin interaction motif containing 1)
- Blm (Bloom syndrome, RecQ like helicase)
- Xrcc2 (X-ray repair complementing 2)
- Rad51 (RAD51 recombinase)
- Xrcc3 (X-ray repair complementing 3)
